Organism: Danio rerio
Source: FishEnrichr library Phenotype GeneRIF
Set type: genes linked to the term through PubMed papers that mention both

Genes (13):
- lbx2 (ladybird homeobox 2)
- enpp2 (ectonucleotide pyrophosphatase/phosphodiesterase 2)
- ntn1a (netrin 1a)
- hdac1 (histone deacetylase 1)
- flt4 (fms related receptor tyrosine kinase 4)
- mir126a (microRNA 126a)
- sulf1 (sulfatase 1)
- chodl (chondrolectin)
- cxcl12a (C-X-C motif chemokine ligand 12a)
- lpar1 (lysophosphatidic acid receptor 1)
- svep1 (sushi, von Willebrand factor type A, EGF and pentraxin domain containing 1)
- cdh2 (cadherin 2, type 1, N-cadherin (neuronal))
- epcam (epithelial cell adhesion molecule)

Gene list: horizontal myoseptum
